Organism: Homo sapiens
Source: miEAA, NPInter mature

microRNAs (9):
hsa-miR-202-3p, hsa-miR-154-3p, hsa-miR-187-3p, hsa-miR-877-3p, hsa-miR-582-3p, hsa-miR-409-5p, hsa-miR-5590-3p, hsa-miR-340-5p, hsa-miR-219a-5p

microRNA set: RP11-294J22.6
